Organism: Caenorhabditis elegans
Source: Gene Ontology annotations
Aspect: biological process
Evidence codes: IBA biological aspect of ancestor; IDA direct assay

Genes annotated directly (2):
- ncx-9 (Mitochondrial sodium/calcium exchanger protein): involved in, IDA PMID:28196860
- K11H12.8 (Growth hormone-inducible transmembrane protein;Ilv operon leader peptide;uncharacterized protein): involved in, IBA

GO term: calcium export from the mitochondrion
A process in which a calcium ion (Ca2+) is transported out of the mitochondrial matrix, and into the cytosol.
Identifier: GO:0099093
Synonyms: calcium ion transmembrane export from mitochondrion; mitochondrial calcium release
Parent terms: is a mitochondrial calcium ion transmembrane transport; is a release of sequestered calcium ion into cytosol
